L-cysteine transport
Aspergillus nidulans FGSC A4, Gene Ontology annotations

The directed movement of L-cysteine into, out of or within a cell, or between cells, by means of some agent such as a transporter or pore.

Identifier: GO:0042883
Parent terms: is a sulfur amino acid transport; is a neutral amino acid transport; is a L-amino acid transport
Child terms with annotated genes: L-cysteine transmembrane transport (1)
Aspect: biological process
Evidence codes: IBA biological aspect of ancestor

Genes annotated directly (1):
- ANIA_03195 (putative 2-ketogluconate transporter): involved in, IBA
